Organism: Homo sapiens
Source: CellMarker 2.0
Tissue: Skin
Condition: Melanoma

Marker genes (4):
- OLFML2B (olfactomedin like 2B): experiment (PMID 33542239)
- COL6A3 (collagen type VI alpha 3 chain): experiment (PMID 33542239)
- VCAN (versican): experiment (PMID 33542239)
- PDGFRB (platelet derived growth factor receptor beta): experiment (PMID 33542239)

Cell type: Cancer-associated fibroblast, Skin, Melanoma
Papers: Ratio of the interferon-γ signature to the immunosuppression signature predicts anti-PD-1 therapy response in melanoma. NPJ genomic medicine 2021 (PMID 33542239)
